Organism: Homo sapiens
Source: Enrichr library Azimuth Cell Types 2021
Set type: marker genes of a cell type
Resource: https://azimuth.hubmapconsortium.org/

Genes (10):
BTNL9, CDH8, EDNRB, HBE1, LINC00943, LINC01069, PCDH11X, SGCZ, TRAPPC3L, VWC2L

Gene list: Layer 5 Glutamatergic Neuron, Extratelencephalon-Projecting 2 CL0000679
